Organism: Schizosaccharomyces pombe
Source: Gene Ontology annotations
Aspect: biological process
Evidence codes: IBA biological aspect of ancestor; IEA electronic annotation

Genes annotated directly (2):
- adk1 (adenylate kinase Adk1): involved in, IEA
- ada1 (adenosine deaminase Ada1): involved in, IBA

Further genes annotated to more specific terms (4):
- ade8 (adenylosuccinate lyase Ade8)
- apt1 (adenine phosphoribosyltransferase)
- ade2 (adenylosuccinate synthetase Ade2)
- ado1 (adenosine kinase)

GO term: AMP metabolic process
The chemical reactions and pathways involving AMP, adenosine monophosphate.
Identifier: GO:0046033
Synonyms: AMP metabolism
Parent terms: is a purine ribonucleotide metabolic process; is a purine ribonucleoside monophosphate metabolic process
Child terms with annotated genes: AMP biosynthetic process (4)
